# chromium hexavalent ion

Organism: Homo sapiens
Source: Harmonizome dataset CTD Gene-Chemical Interactions
Set type: chemical
Association: gene-chemical associations by manual literature curation
Measurement: association by literature curation

Genes (142):
- AIFM1 (apoptosis inducing factor mitochondria associated 1)
- AKT1 (AKT serine/threonine kinase 1)
- ANXA1 (annexin A1)
- ARNT (aryl hydrocarbon receptor nuclear translocator)
- ATF2 (activating transcription factor 2)
- ATM (ATM serine/threonine kinase)
- ATP5F1A (ATP synthase F1 subunit alpha)
- ATR (ATR checkpoint kinase)
- BAX (BCL2 associated X, apoptosis regulator)
- BBC3 (BCL2 binding component 3)
- BCAR1 (BCAR1 scaffold protein, Cas family member)
- BCL2 (BCL2 apoptosis regulator)
- BCL2L1 (BCL2 like 1)
- BTD (biotinidase)
- BUB1 (BUB1 mitotic checkpoint serine/threonine kinase)
- BUB1B (BUB1 mitotic checkpoint serine/threonine kinase B)
- CASP2 (caspase 2)
- CASP3 (caspase 3)
- CASP7 (caspase 7)
- CASP9 (caspase 9)
- CAT (catalase)
- CCNA1 (cyclin A1)
- CCNB1 (cyclin B1)
- CCND1 (cyclin D1)
- CCND2 (cyclin D2)
- CCND3 (cyclin D3)
- CCNE2 (cyclin E2)
- CDC25B (cell division cycle 25B)
- CDH1 (cadherin 1)
- CDK1 (cyclin dependent kinase 1)
- CDK2 (cyclin dependent kinase 2)
- CDK4 (cyclin dependent kinase 4)
- CDK6 (cyclin dependent kinase 6)
- CDKN1B (cyclin dependent kinase inhibitor 1B)
- CDKN2A (cyclin dependent kinase inhibitor 2A)
- CDKN2B (cyclin dependent kinase inhibitor 2B)
- CDT1 (chromatin licensing and DNA replication factor 1)
- CHUK (component of inhibitor of nuclear factor kappa B kinase complex)
- CLCA1 (chloride channel accessory 1)
- CTNNB1 (catenin beta 1)
- CYBA (cytochrome b-245 alpha chain)
- CYCS (cytochrome c, somatic)
- DIABLO (diablo IAP-binding mitochondrial protein)
- ELK1 (ETS transcription factor ELK1)
- ENDOG (endonuclease G)
- ENO3 (enolase 3)
- EP300 (EP300 lysine acetyltransferase)
- FANCA (FA complementation group A)
- FANCD2 (FA complementation group D2)
- FBXO5 (F-box protein 5)
- FN1 (fibronectin 1)
- FOS (Fos proto-oncogene, AP-1 transcription factor subunit)
- FSHB (follicle stimulating hormone subunit beta)
- FYN (FYN proto-oncogene, Src family tyrosine kinase)
- GCLC (glutamate-cysteine ligase catalytic subunit)
- GH1 (growth hormone 1)
- GMNN (geminin DNA replication inhibitor)
- GPX1 (glutathione peroxidase 1)
- GSK3B (glycogen synthase kinase 3 beta)
- GSR (glutathione-disulfide reductase)
- H2AX (H2A.X variant histone)
- HDAC1 (histone deacetylase 1)
- HIF1A (hypoxia inducible factor 1 subunit alpha)
- HLCS (holocarboxylase synthetase)
- HMOX1 (heme oxygenase 1)
- HPRT1 (hypoxanthine phosphoribosyltransferase 1)
- IFNG (interferon gamma)
- IGF1R (insulin like growth factor 1 receptor)
- IKBKB (inhibitor of nuclear factor kappa B kinase subunit beta)
- IL1B (interleukin 1 beta)
- IL2 (interleukin 2)
- IL4 (interleukin 4)
- IL6 (interleukin 6)
- IRS1 (insulin receptor substrate 1)
- JUN (Jun proto-oncogene, AP-1 transcription factor subunit)
- KLF8 (KLF transcription factor 8)
- LCK (LCK proto-oncogene, Src family tyrosine kinase)
- LHB (luteinizing hormone subunit beta)
- MAP2K4 (mitogen-activated protein kinase kinase 4)
- MAP2K7 (mitogen-activated protein kinase kinase 7)
- MAP3K5 (mitogen-activated protein kinase kinase kinase 5)
- MAPK1 (mitogen-activated protein kinase 1)
- MAPK10 (mitogen-activated protein kinase 10)
- MAPK14 (mitogen-activated protein kinase 14)
- MAPK3 (mitogen-activated protein kinase 3)
- MAPK8 (mitogen-activated protein kinase 8)
- MAPK9 (mitogen-activated protein kinase 9)
- MLH1 (mutL homolog 1)
- MMP9 (matrix metallopeptidase 9)
- MRE11 (MRE11 double strand break repair nuclease)
- MSH2 (mutS homolog 2)
- MSH6 (mutS homolog 6)
- MT-CO2 (mitochondrially encoded cytochrome c oxidase II)
- MTF1 (metal regulatory transcription factor 1)
- MYH1 (myosin heavy chain 1)
- MYL3 (myosin light chain 3)
- NCF1 (neutrophil cytosolic factor 1)
- NCF2 (neutrophil cytosolic factor 2)
- NCF4 (neutrophil cytosolic factor 4)
- NDUFS3 (NADH:ubiquinone oxidoreductase core subunit S3)
- NFKBIA (NFKB inhibitor alpha)
- NOS2 (nitric oxide synthase 2)
- NOX1 (NADPH oxidase 1)
- NOX3 (NADPH oxidase 3)
- NOX5 (NADPH oxidase 5)
- NR3C1 (nuclear receptor subfamily 3 group C member 1)
- OGG1 (8-oxoguanine DNA glycosylase)
- PARP1 (poly(ADP-ribose) polymerase 1)
- PCNA (proliferating cell nuclear antigen)
- PMAIP1 (phorbol-12-myristate-13-acetate-induced protein 1)
- PMS2 (PMS1 homolog 2, mismatch repair system component)
- PRDX1 (peroxiredoxin 1)
- PRDX3 (peroxiredoxin 3)
- PRL (prolactin)
- PTGS2 (prostaglandin-endoperoxide synthase 2)
- PTK2 (protein tyrosine kinase 2)
- RAD17 (RAD17 checkpoint clamp loader component)
- RAD51 (RAD51 recombinase)
- RB1 (RB transcriptional corepressor 1)
- RELA (RELA proto-oncogene, NF-kB subunit)
- SDHA (succinate dehydrogenase complex flavoprotein subunit A)
- SMC1A (structural maintenance of chromosomes 1A)
- SNAI1 (snail family transcriptional repressor 1)
- SNAI2 (snail family transcriptional repressor 2)
- SOD1 (superoxide dismutase 1)
- SOD2 (superoxide dismutase 2)
- SRC (SRC proto-oncogene, non-receptor tyrosine kinase)
- STAT1 (signal transducer and activator of transcription 1)
- STAT3 (signal transducer and activator of transcription 3)
- TGM3 (transglutaminase 3)
- TNF (tumor necrosis factor)
- TP53 (tumor protein p53)
- TWIST1 (twist family bHLH transcription factor 1)
- TXN (thioredoxin)
- TXN2 (thioredoxin 2)
- UQCRC2 (ubiquinol-cytochrome c reductase core protein 2)
- VCL (vinculin)
- VEGFA (vascular endothelial growth factor A)
- VIM (vimentin)
- WRN (WRN RecQ like helicase)
- XRCC1 (X-ray repair cross complementing 1)
- YES1 (YES proto-oncogene 1, Src family tyrosine kinase)

Link: http://ctdbase.org/detail.go?type=chem&acc=C074702
